Organism: Rattus norvegicus
Source: Rat Genome Database disease ontology annotations
Evidence codes: ISO sequence orthology

Genes annotated directly (5):
- Tsc2 (TSC complex subunit 2): ISO PMID:19265534
- Pten (phosphatase and tensin homolog): ISO PMID:22737271
- Ogg1 (8-oxoguanine DNA glycosylase): ISO PMID:17932460; ISO PMID:19265534
- Stat3 (signal transducer and activator of transcription 3): ISO PMID:15994429
- Stat1 (signal transducer and activator of transcription 1): ISO PMID:15994429

Shown not to apply (1):
- Ogg1 : no association, ISO PMID:17932460

Further genes annotated to more specific terms (2):
- Mtor (mechanistic target of rapamycin kinase)
- Pkd1 (polycystin 1, transient receptor potential channel interacting)

Disease: angiomyolipoma
A cell type benign neoplasm that is primarily located in the kidneys but may be found in the lungs, liver or other organs and is derived from perivascular epithelioid cells.
Identifier: DOID:3314
Synonyms: angiomyolipomas
Parent terms: is a cell type benign neoplasm; is a perivascular epithelioid cell tumor; is a Adipose Tissue Neoplasms
Child terms with annotated genes: hepatic angiomyolipoma (1); kidney angiomyolipoma (2)
